Organism: Homo sapiens
Source: GenCC gene-disease validity submissions

Genes (1):
- SLC6A2 (solute carrier family 6 member 2): limited (unknown, Labcorp Genetics (formerly Invitae)) PMID:10684912; supportive (autosomal dominant, Orphanet) PMID:10684912; limited (autosomal dominant, PanelApp Australia) PMID:10684912

Disease: postural orthostatic tachycardia syndrome due to NET deficiency
Identifier: MONDO:0011479
